# GOBP_MAST_CELL_ACTIVATION

Organism: Homo sapiens
Source: MSigDB 2026.2.Hs, GO biological process

mast cell activation

Members (59):
- SCN11A (sodium voltage-gated channel alpha subunit 11)
- CD300LF (CD300 molecule like family member f)
- CHGA (chromogranin A)
- MRGPRX2 (MAS related GPR family member X2)
- TSLP (thymic stromal lymphopoietin)
- FERRY3 (FERRY endosomal RAB5 effector complex subunit 3)
- GATA1 (GATA binding protein 1)
- ENPP3 (ectonucleotide pyrophosphatase/phosphodiesterase 3)
- KIT (KIT proto-oncogene, receptor tyrosine kinase)
- FCER1A (Fc epsilon receptor Ia)
- TAC1 (tachykinin precursor 1)
- STXBP2 (syntaxin binding protein 2)
- ADORA3 (adenosine A3 receptor)
- VAMP8 (vesicle associated membrane protein 8)
- SLC18A2 (solute carrier family 18 member A2)
- VAMP7 (vesicle associated membrane protein 7)
- LCP2 (lymphocyte cytosolic protein 2)
- CRLF2 (cytokine receptor like factor 2)
- S100A12 (S100 calcium binding protein A12)
- CBL (Cbl proto-oncogene)
- LGALS9 (galectin 9)
- PDPK1 (3-phosphoinositide dependent protein kinase 1)
- RHOH (ras homolog family member H)
- CD226 (CD226 molecule)
- PIK3CG (phosphatidylinositol-4,5-bisphosphate 3-kinase catalytic subunit gamma)
- FGR (FGR proto-oncogene, Src family tyrosine kinase)
- PLA2G3 (phospholipase A2 group III)
- ADGRE2 (adhesion G protein-coupled receptor E2)
- RAB44 (RAB44, member RAS oncogene family)
- SNAP23 (synaptosome associated protein 23)
- NR4A3 (nuclear receptor subfamily 4 group A member 3)
- PIK3CD (phosphatidylinositol-4,5-bisphosphate 3-kinase catalytic subunit delta)
- GNAI1 (G protein subunit alpha i1)
- RAC2 (Rac family small GTPase 2)
- FES (FES proto-oncogene, tyrosine kinase)
- GRP (gastrin releasing peptide)
- CLNK (cytokine dependent hematopoietic cell linker)
- BTK (Bruton tyrosine kinase)
- NECTIN2 (nectin cell adhesion molecule 2)
- PLSCR1 (phospholipid scramblase 1)
- CD300A (CD300a molecule)
- HAVCR1 (hepatitis A virus cellular receptor 1)
- PTPRE (protein tyrosine phosphatase receptor type E)
- STXBP1 (syntaxin binding protein 1)
- S100A13 (S100 calcium binding protein A13)
- GPR15LG (G protein-coupled receptor 15 ligand)
- CD84 (CD84 molecule)
- IGHE (immunoglobulin heavy constant epsilon)
- FER (FER tyrosine kinase)
- GATA2 (GATA binding protein 2)
- PTPN6 (protein tyrosine phosphatase non-receptor type 6)
- UNC13D (unc-13 homolog D)
- GAB2 (GRB2 associated binding protein 2)
- GNAQ (G protein subunit alpha q)
- SNX4 (sorting nexin 4)
- SPHK2 (sphingosine kinase 2)
- MILR1 (mast cell immunoglobulin like receptor 1)
- CNR2 (cannabinoid receptor 2)
- LYN (LYN proto-oncogene, Src family tyrosine kinase)

Exact source: GO:0045576
